Relations of Homo sapiens ENOX1 in curated interaction databases, through Pathway Commons

ENOX1 interacts with BMI1 (BioGRID) [PMID 24457600]; EEF1G (IntAct/BioGRID/HPRD) [PMID 16169070]; EIF6 (BioGRID/HPRD) [PMID 16169070]; ENOX2 (IntAct/BioGRID/HPRD) [PMID 16189514, 25416956, 32296183]; FMR1 (IntAct) [PMID 31413325]; GORASP2 (IntAct/BioGRID) [PMID 25416956]; ITGB3BP (IntAct) [PMID 16169070]; LNX1 (IntAct/BioGRID/HPRD) [PMID 16189514, 32296183]; NIF3L1 (IntAct/BioGRID) [PMID 16189514]; PGRMC2 (HPRD) [PMID 16189514]; POP5 (BioGRID) [PMID 33961781]; RPP25L (BioGRID) [PMID 33961781]; SDCBP (IntAct/BioGRID) [PMID 25416956]; SRSF4 (BioGRID) [PMID 33961781]; SRSF5 (BioGRID) [PMID 33961781]; SULT1E1 (IntAct/BioGRID/HPRD) [PMID 16189514]; TNIP2 (BioGRID) [PMID 27609421]; TRIM43 (IntAct/BioGRID) [PMID 25416956, 32296183]; VIRMA (BioGRID) [PMID 29507755]; ZBTB16 (IntAct/BioGRID/HPRD) [PMID 16189514]; ZMYND19 (IntAct/BioGRID) [PMID 25416956, 32296183].